prostate gland development (GO:0030850)
Homo sapiens, miEAA, GO Annotations indirect mature

microRNAs (58):
- hsa-miR-592
- hsa-miR-519e-5p
- hsa-miR-7108-3p
- hsa-miR-515-5p
- hsa-miR-324-3p
- hsa-miR-548az-5p
- hsa-miR-1-3p
- hsa-miR-101-5p
- hsa-miR-1323
- hsa-miR-6887-3p
- hsa-miR-1913
- hsa-miR-206
- hsa-miR-30a-5p
- hsa-miR-335-5p
- hsa-miR-138-5p
- hsa-miR-1471
- hsa-miR-6792-3p
- hsa-miR-147a
- hsa-miR-145-5p
- hsa-miR-3910
- hsa-miR-495-3p
- hsa-miR-362-3p
- hsa-miR-6884-3p
- hsa-miR-548o-3p
- hsa-miR-548t-5p
- hsa-miR-26b-5p
- hsa-miR-196a-5p
- hsa-miR-329-3p
- hsa-miR-567
- hsa-miR-4793-5p
- hsa-miR-101-3p
- hsa-miR-6867-5p
- hsa-miR-5196-3p
- hsa-miR-1292-3p
- hsa-let-7b-5p
- hsa-miR-4691-5p
- hsa-miR-6805-3p
- hsa-miR-136-5p
- hsa-miR-199a-5p
- hsa-miR-6882-3p
- hsa-miR-4781-3p
- hsa-miR-3714
- hsa-miR-595
- hsa-miR-506-3p
- hsa-miR-524-5p
- hsa-miR-8485
- hsa-miR-6818-5p
- hsa-miR-221-3p
- hsa-miR-1247-5p
- hsa-miR-223-5p
- hsa-miR-3194-3p
- hsa-miR-140-5p
- hsa-miR-338-5p
- hsa-miR-105-5p
- hsa-miR-5691
- hsa-miR-4313
- hsa-miR-124-3p
- hsa-miR-297
